Organism: Aspergillus nidulans FGSC A4
Source: Gene Ontology annotations
Aspect: biological process
Evidence codes: IBA biological aspect of ancestor

Genes annotated directly (1):
- ANIA_00988 (protein lkh1): involved in, IBA

Further genes annotated to more specific terms (10):
- ANIA_01466 (PWWP domain protein)
- ANIA_01880 (uncharacterized protein)
- ANIA_02973 (DEAD/DEAH box helicase)
- ANIA_04721
- ANIA_05802 (protein swoK)
- ANIA_06082 (60S ribosomal protein eL30)
- ANIA_06123
- ANIA_10349 (PWI domain-containing protein)
- ANIA_10537
- cwc2 (protein cwc2)

GO term: regulation of RNA splicing
Any process that modulates the frequency, rate or extent of RNA splicing, the process of removing sections of the primary RNA transcript to remove sequences not present in the mature form of the RNA and joining the remaining sections to form the mature form of the RNA.
Identifier: GO:0043484
Parent terms: is a regulation of gene expression; is a regulation of primary metabolic process
Regulates: regulates RNA splicing
Child terms with annotated genes: negative regulation of RNA splicing (2); positive regulation of RNA splicing (2); regulation of mRNA splicing, via spliceosome (8)
